Organism: Homo sapiens
Source: miEAA, miRWalk Pathways mature

microRNAs (10):
hsa-miR-192-5p, hsa-miR-215-5p, hsa-miR-1303, hsa-miR-98-5p, hsa-miR-744-5p, hsa-miR-186-5p, hsa-miR-181a-5p, hsa-miR-500a-3p, hsa-miR-335-5p, hsa-miR-193b-3p

microRNA set: P02727 Androgen estrogene progesterone biosynthesis
